# 1,3-beta-glucanosyltransferase activity

Organism: Candida tropicalis MYA-3404
Source: Gene Ontology annotations
Aspect: molecular function
Evidence codes: IEA electronic annotation

Catalysis of the splitting and linkage of (1->3)-beta-D-glucan molecules, resulting in (1->3)-beta-D-glucan chain elongation.

Genes annotated directly (2):
- BGL2 (glucan 1,3-beta-glucosidase): enables, IEA
- PHR2 (1,3-beta-glucanosyltransferase): enables, IEA

Identifier: GO:0042124
Parent terms: is a glucanosyltransferase activity
